CAGUAUU
Gallus gallus, miEAA, miRBase Seed family mature

microRNAs (2):
- gga-miR-16c-3p
- gga-miR-16-1-3p
